Organism: Homo sapiens
Source: Harmonizome dataset GO Biological Process Annotations 2023
Set type: biological process
Association: gene-biological process associations from curated gene annotations
Measurement: association by literature curation

Genes (9):
- ARL6IP5 (ARF like GTPase 6 interacting protein 5)
- BAX (BCL2 associated X, apoptosis regulator)
- BNIP3 (BCL2 interacting protein 3)
- HEBP2 (heme binding protein 2)
- MAPT (microtubule associated protein tau)
- PIP5KL1 (phosphatidylinositol-4-phosphate 5-kinase like 1)
- PMAIP1 (phorbol-12-myristate-13-acetate-induced protein 1)
- PRELID1 (PRELI domain containing 1)
- RNF122 (ring finger protein 122)

Set: negative regulation of membrane potential
Any process that stops, prevents, or reduces the frequency, rate or extent of establishment or extent of a membrane potential, the electric potential existing across any membrane arising from charges in the membrane itself and from the charges present in the media on either side of the membrane. (Gene Ontology, GO_0045837)
Link: http://amigo.geneontology.org/amigo/term/GO_0045837
